Set: MP_ABNORMAL_DIGESTIVE_SYSTEM_PHYSIOLOGY
Species: Mus musculus
Database: MSigDB 2026.2.Mm, Mammalian Phenotype Ontology
Description: any functional anomaly of the organ system that converts ingested food to nutrients and energy
Exact source: MP:0001663

Members (595):
Prkcd, C3, Tff2, Zic2, Kcne2, Celsr3, Tgfb2, Rc3h1, Gm16685, Dll1, Slc6a4, Sigirr, Aire, Rnase4, Ghsr, Six1, Smcr8, Apoa4, Pdyn, Kcnn4, Abca1, Lig4, Zfp36l2, Mtus1, Il12rb2,
Entpd8, Zeb1, Inpp5d, Kcne3, Tnip1, Kcnq1, Sh3bp2, Snca, Abcg2, Col3a1, Terc, Tmem258, Il33, Ereg, Bcl2l14, Tfcp2l1, Khdrbs2, Esr2, Dmbt1, Cyp27a1, Tgfb3, Abcb1a, Pglyrp1, Il36g, Smtn,
Ctsb, Chd8, Slc8a1, Il17b, Trp73, Slc22a1, Id3, Lrrc26, Dync1li1, Hsd3b7, Gkn2, Fcgr2b, Mep1a, Scnn1b, Thra, Ndst4, Slc26a3, Nlrp6, St6galnac1, Clock, Sharpin, Atp12a, Pla2g1b, Tm6sf2, Bbs4,
Mmp9, 2010003K11Rik, Il2ra, Sst, Myc, Ctnnb1, Gt(ROSA)26Sor, Stx2, Gpr15lg, Scnn1g, Fads1, Ern2, Slc26a9, Trim31, Atp4a, Soat2, Fem1a, Tlr5, Dlx2, Ptgs2, Cdh1, Wfs1, Slc9a8, Itgb4, Atg16l1,
Fzd4, Tigar, Tlr2, Phex, Spry2, Gatm, Elp1, Slc22a4, Nlrp9b, Il22ra2, P2ry14, Lmod1, Foxf2, Rogdi, Ccr2, Slc5a8, Gcnt3, Mex3a, Cebpe, Slc4a4, Car9, Adgrg7, Kitl, Hgfac, Ahr,
Man2c1, Elf3, Pik3cd, Nlrp12, Il17rb, Ckmt1, Gast, Klf5, Dnajc27, Slc15a1, Il18, Trim58, Acvrl1, Mir10b, Misp, Actg2, Il6, Cuedc2, Slc24a3, Snx10, Rasgrp4, Kif26a, Gucy1b1, Grhl3, Ptpn2,
Ncapd2, Sav1, Pdx1, Sar1b, Retnlb, Efs, Tmpo, Oprm1, Plagl2, Nkx3-1, Prkg2, Akp3, Percc1, Rigi, Sgk3, Enam, Lpo, Fcer2a, Slc30a7, Ccl2, Ttc7, Tshz1, Cpe, Ccr1, Glp2r,
Itgb3, Agr2, Ccnd1, P2ry4, Tmprss6, Bmal1, Fhip2b, Cisd2, Sugct, Il19, Lgr4, Ephb2, Grk5, Cyp7a1, Ace2, Mcoln1, Dsg3, Gbp2b, Tfrc, Pitpna, Il17f, Rag1, Pip4k2c, Tktl1, Slc19a3,
Prkg1, Slit3, Trp53, Foxq1, Gpr15, Anxa1, Lgals3, Gpa33, Serpini2, Tnfrsf14, Gad1, Nod2, Slc43a2, Il25, Chrm5, Rorc, Slc34a2, Oca2, Trp53inp1, Ccr7, Eif2ak3, Cldn17, Sirt6, Gucy2c, Gnai2,
Apc, Retnla, Fgf9, Slc6a19, Vipr1, Top3b, Reln, Scgn, Cyp2a12, Slc34a3, Runx1t1, Slc26a1, Ano1, Rab8a, Klk5, Fermt1, Foxd1, Il1rl2, Slc9a2, Clec7a, Tnfaip8l1, Cftr, Clec4a2, Rag2, Dsg2,
Cckbr, Nek8, Zfp385a, Gsdmd, Adamts18, Ptpn6, Zranb1, Slc18a2, Fermt3, Il10, Stat1, Fut2, Aida, Mst1, Hs3st3b1, Npy6r, Fam3d, Tnfaip8l2, Itgb7, Cdhr5, Hecw2, Ldb3, Btnl2, Tg, Lep,
Camk2g, Psap, Vsig4, Slc44a4, Hoxa2, Slc10a2, Lrba, Mir139, Sall1, Muc13, Sec23b, Trpc1, Slc12a2, Gpr39, Ticam1, Hrh2, Ptprk, Tert, Wwtr1, AW112010, Dennd5b, Kit, Ffar2, Ccr5, Slc9a4,
Col19a1, Bhlha15, Il17a, En2, Tsix, Itgav, Foxo3, Aebp2, Nlrp3, Enpp3, Dlx6, Lgr5, Clcnka, Jchain, Lif, Gulo, Muc4, Ten1, Fgfr2, Ccnt1, Gfra1, Il6st, Crlf2, Slc4a9, Arhgap17,
Cacnb4, Kcne1, Muc2, Clic5, Hoxa5, Cdh17, F2r, Lepr, Ubr1, Lgals2, Il23a, Jam3, Sting1, Dlg1, Ocln, Rnf43, Ahcyl1, Rbp2, Pnliprp2, Slc15a4, Hoxa11os, Pnlip, Ncoa3, Il2, Bnc2,
Ifng, Xcl1, Nos3, Dlx5, Slc5a1, Prkdc, Cdkn1c, Yap1, Spink7, Ap1m2, Rnf20, Arl4d, Mir497, Mmp7, Ret, Slc26a7, Tnf, Jak3, Slc26a4, Guca2a, Aqp5, Stk11, Dst, Il4, Sox10,
Akr1b8, Cyp19a1, Ccl3, Pex1, Tvp23b, Glg1, Entpd7, Nr5a2, Hmox2, Lasp1, Adamdec1, Ptprc, Nfkbid, Fga, Polb, Hprt1, Guca2b, Atp5if1, Bpi, Fndc4, Il22, Ltb, Mir155, Gfra2, Mrap2,
Tff3, Ntsr1, Slc9a3, St6gal1, Sytl2, Smad3, Rbks, Nedd4l, Cyba, Foxp3, Cav1, Btk, Cd44, Ttll3, Lypd8, Plet1, Wdr41, Nsmf, Car2, Pts, Prap1, Sox9, Gpr35, Sec16a, Mogat2,
Ctla4, Dcc, Npc1l1, Drd2, Nfil3, Muc1, Atp4b, Zfp148, Slc2a8, Wipf1, Raph1, Gfus, Hoxa13, Trpm7, Cd36, Traf3ip2, Myd88, Hsd17b4, Tlr7, Rfx6, Relb, Col2a1, Alpl, Tpsg1, Slc33a1,
Icam1, Cldn15, Fas, Oprk1, Foxl1, B3gnt6, Apoe, Insr, Tslp, Il23r, Krt8, Irag1, Mgat2, Arv1, Mbtps1, Slc4a2, Ptgs1, Pglyrp4, Kcnma1, Mir511, Mbd2, Gimap5, Aicda, Abcc4, Trex1,
Ccl28, Clmp, Nr0b2, Egfr, Map3k8, Chrm3, Ednrb, Sox2, Cxcr4, Fes, Lima1, Fgf10, Il10ra, Inava, Epcam, Il17re, Pls1, Adnp, Npy, Abcb4, Mlxipl, Pglyrp2, Myo5b, Dgat1, Ltbp4,
F2, Rasa1, Tgfb1, Myh11, Cyp8b1, Tbx21, Vdr, Aqp3, Hs3st3a1, Clcn2, Nkx2-3, Ffar3, Il13, Plg, Trim21, Mir205, Ccpg1, Myo1d, Ezr, Nos1, Rnf186, Cerk, Slc9a1, A4gnt, Nfatc1,
Il2rg, Btbd8, Fpr2, Ebi3, Abhd11, Stard10, Mad2l2, Adam17, Treh, Ikzf1, Tnfaip3, Tlr9, Habp4, Nos2, Pip, Itpkb, Lat, Plvap, Il10rb, Lmna, Nrip1, Ighg2c, Cdh23, Tnfaip8, Cbfa2t2,
Cckar, Cd209b, Olfm4, Trpv5, Runx3, Tcf7l2, Reg3g, Cel, Tlr4, Nkx6-3, Ercc5, Cyp2c70, Nfkb1, Mir29a, Pglyrp3, Npr2, E2f1, Nrtn, Spdef, Mark2, Pigr, Was, Slc23a1, Ier3, Yipf6,
Slc5a2, Pcsk1, Oxt, Otx1, Ct55, Cyld, Ctsl, Pycard, Nfe2l2, Bbs2, Gdnf, Socs1, Sim2, Ctss, Dnajc3, Trim50, Lyn, Espn, Slc26a6, Itga2b
